Organism: Homo sapiens
Source: Probes & Drugs

Targets (19):
- TGR: biochemical pActivity 5.55
- RAD51 (RAD51 recombinase): biochemical pActivity 5.48
- KDM4E (lysine demethylase 4E): biochemical pActivity 4.55
- ALDH1A1 (aldehyde dehydrogenase 1 family member A1): biochemical pActivity 4.35
- BCL2A1 (BCL2 related protein A1): biochemical pActivity 5.58
- MAPK1 (mitogen-activated protein kinase 1): biochemical pActivity 5.5
- DNAB: biochemical pActivity 5.47
- LEF: biochemical pActivity 4.9
- HTT (huntingtin): biochemical pActivity 4.45
- TLR9 (toll like receptor 9): cellular pActivity 5.05
- BID (BH3 interacting domain death agonist): biochemical pActivity 5.58
- RORC (RAR related orphan receptor C): biochemical pActivity 5.28
- TP53 (tumor protein p53): biochemical pActivity 4.5
- NPSR1 (neuropeptide S receptor 1): biochemical pActivity 4.9
- HSD17B10 (hydroxysteroid 17-beta dehydrogenase 10): biochemical pActivity 4.65
- LMNA (lamin A/C): biochemical pActivity 4.6
- KMT2A (lysine methyltransferase 2A): biochemical pActivity 4.6
- ALOX15 (arachidonate 15-lipoxygenase): biochemical pActivity 4.7
- HPGD (15-hydroxyprostaglandin dehydrogenase): biochemical pActivity 4.85

Compound: ML042
